Organism: Mus musculus (genes given as human orthologs)
Source: Harmonizome dataset MPO Gene-Phenotype Associations
Set type: phenotype
Association: gene-phenotype associations from phenotyping studies of knockout mice
Measurement: association by various assays depending on phenotype

Genes (53):
- ABI2 (abl interactor 2)
- ADAM17 (ADAM metallopeptidase domain 17)
- BCAR3 (BCAR3 adaptor protein, NSP family member)
- BMP4 (bone morphogenetic protein 4)
- BMP7 (bone morphogenetic protein 7)
- CASP3 (caspase 3)
- CASP6 (caspase 6)
- CDKN1C (cyclin dependent kinase inhibitor 1C)
- CDKN2A (cyclin dependent kinase inhibitor 2A)
- COL4A1 (collagen type IV alpha 1 chain)
- COL4A2 (collagen type IV alpha 2 chain)
- CRYAA (crystallin alpha A)
- CRYGA (crystallin gamma A)
- CRYGD (crystallin gamma D)
- CSK (C-terminal Src kinase)
- EGFR (epidermal growth factor receptor)
- FBXO47 (F-box protein 47)
- FGF10 (fibroblast growth factor 10)
- FGF9 (fibroblast growth factor 9)
- FOXE3 (forkhead box E3)
- GJA8 (gap junction protein alpha 8)
- GJE1 (gap junction protein epsilon 1)
- GPR161 (G protein-coupled receptor 161)
- GRIP1 (glutamate receptor interacting protein 1)
- LHX2 (LIM homeobox 2)
- LIM2 (lens intrinsic membrane protein 2)
- MAB21L1 (mab-21 like 1)
- MAB21L2 (mab-21 like 2)
- MAF (MAF bZIP transcription factor)
- MED1 (mediator complex subunit 1)
- MIP (major intrinsic protein of lens fiber)
- MITF (melanocyte inducing transcription factor)
- MSX2 (msh homeobox 2)
- MYCN (MYCN proto-oncogene, bHLH transcription factor)
- MYO10 (myosin X)
- NHS (NHS actin remodeling regulator)
- PAX6 (paired box 6)
- PITX2 (paired like homeodomain 2)
- PITX3 (paired like homeodomain 3)
- PROX1 (prospero homeobox 1)
- PXDN (peroxidasin)
- PYGO2 (pygopus family PHD finger 2)
- RAB23 (RAB23, member RAS oncogene family)
- RAX (retina and anterior neural fold homeobox)
- RB1 (RB transcriptional corepressor 1)
- SELENOF (selenoprotein F)
- SIRT1 (sirtuin 1)
- SMAD2 (SMAD family member 2)
- SOX1 (SRY-box transcription factor 1)
- TFAP2A (transcription factor AP-2 alpha)
- TGFB2 (transforming growth factor beta 2)
- VSX2 (visual system homeobox 2)
- ZNRF3 (zinc and ring finger 3)

Set: abnormal lens development
aberrant formation of the transparent structure of the eye responsible for focusing light rays (Mammalian Phenotype Ontology, MP_0005545)
Link: http://www.informatics.jax.org/searches/Phat.cgi?id=MP:0005545
